Organism: Schizosaccharomyces pombe
Source: PomBase single-locus phenotype annotations

Genes whose perturbation gives this phenotype (1):
- rdp1 (RNA-directed RNA polymerase (RDRC) Rdp1): rdp1-delta45 (partial_amino_acid_deletion, Not assayed or wild type, Enzyme assay data) PMID:15607976; rdp1-delta314 (partial_amino_acid_deletion, Not assayed or wild type, Enzyme assay data) PMID:15607976; rdp1-D903A (amino_acid_mutation, Not assayed or wild type, Enzyme assay data) PMID:15615848

Phenotype: decreased RNA-dependent RNA polymerase
A molecular function phenotype in which the observed rate of RNA-dependent RNA polymerase activity is decreased.
Identifier: FYPO:0008010
Parent terms: is a decreased catalytic activity
